Organism: Bos taurus
Source: Gene Ontology annotations
Aspect: biological process
Evidence codes: IBA biological aspect of ancestor; IEA electronic annotation; ISS sequence or structural similarity

Genes annotated directly (5):
- MMP24 (matrix metallopeptidase 24): involved in, IEA
- DTX1 (deltex E3 ubiquitin ligase 1): involved in, IBA
- TUBA1A (tubulin, alpha 1a): involved in, IEA
- NFIB (nuclear factor I B): involved in, ISS
- CDH2 (cadherin 2): involved in, ISS

Further genes annotated to more specific terms (61):
- TNFRSF1A (TNF receptor superfamily member 1A)
- PI4KA (phosphatidylinositol 4-kinase alpha)
- METTL14 (methyltransferase 14, N6-adenosine-methyltransferase non-catalytic subunit)
- SHH (sonic hedgehog signaling molecule)
- B4GALT6 (beta-1,4-galactosyltransferase 6)
- MYOC (myocilin)
- CNTN1 (contactin 1)
- MYRF (myelin regulatory factor)
- MAPK3 (mitogen-activated protein kinase 3)
- EIF2B1 (eukaryotic translation initiation factor 2B subunit alpha)
- NTRK2 (neurotrophic receptor tyrosine kinase 2)
- HES1 (hes family bHLH transcription factor 1)
- TENM4 (teneurin transmembrane protein 4)
- QKI (QKI, KH domain containing RNA binding)
- OLIG1 (oligodendrocyte transcription factor 1)
- CDK5 (cyclin dependent kinase 5)
- EIF2B2 (eukaryotic translation initiation factor 2B subunit beta)
- SOX10 (SRY-box transcription factor 10)
- FGF10 (fibroblast growth factor 10)
- ANO1 (anoctamin 1)
- TPPP (tubulin polymerization promoting protein)
- SIRT2 (sirtuin 2)
- FA2H (fatty acid 2-hydroxylase)
- IFNG (interferon gamma)
- PICK1 (protein interacting with PRKCA 1)
- AGER (advanced glycosylation end-product specific receptor)
- EIF2B3 (eukaryotic translation initiation factor 2B subunit gamma)
- TGFB1 (transforming growth factor beta 1)
- MAG (myelin associated glycoprotein)
- NRROS (negative regulator of reactive oxygen species)
- VPS54 (VPS54 subunit of GARP complex)
- NCMAP (non-compact myelin associated protein)
- CNTF (ciliary neurotrophic factor)
- PRX (periaxin)
- ADGRG6 (adhesion G protein-coupled receptor G6)
- S100B (S100 calcium binding protein B)
- CNTNAP1 (contactin associated protein 1)
- S100A9 (S100 calcium binding protein A9)
- GRB2 (growth factor receptor bound protein 2)
- GRN (granulin precursor)
- CADM4 (cell adhesion molecule 4)
- NDRG1 (N-myc downstream regulated 1)
- PTPRZ1 (protein tyrosine phosphatase receptor type Z1)
- GPR157 (G protein-coupled receptor 157)
- OLIG2 (oligodendrocyte transcription factor 2)
- STAT3 (signal transducer and activator of transcription 3)
- SLC8A3 (solute carrier family 8 member A3)
- RAF1 (Raf-1 proto-oncogene, serine/threonine kinase)
- DLL1 (delta like canonical Notch ligand 1)
- NR3C1 (nuclear receptor subfamily 3 group C member 1)
- CUL4B (cullin 4B)
- HRAS (HRas proto-oncogene, GTPase)
- ERBB2 (erb-b2 receptor tyrosine kinase 2)
- EIF2B5 (eukaryotic translation initiation factor 2B subunit epsilon)
- SOD1 (superoxide dismutase 1)
- EIF2B4 (eukaryotic translation initiation factor 2B subunit delta)
- SOX9 (SRY-box transcription factor 9)
- DAG1 (dystroglycan 1)
- MIOS (meiosis regulator for oocyte development)
- PLP1 (proteolipid protein 1)
- ARHGEF10 (Rho guanine nucleotide exchange factor 10)

GO term: glial cell differentiation
The process in which a relatively unspecialized cell acquires the specialized features of a glial cell.
Identifier: GO:0010001
Synonyms: glia cell differentiation; neuroglia differentiation
Parent terms: is a cell differentiation; part of gliogenesis
Child terms with annotated genes: microglia differentiation (4); Schwann cell differentiation (16); glial cell fate commitment (1); glial cell development (45); astrocyte differentiation (14); oligodendrocyte differentiation (26); radial glial cell differentiation (5)
